# Smchd1

Organism: Mus musculus
Source: miEAA, TransmiR Transcription factors precursor

microRNAs (3):
- mmu-mir-6546
- mmu-mir-101c
- mmu-mir-6236
